# Etv6 (ets variant 6)

Organism: Mus musculus
Source: TFLink, small-scale evidence

Targets (3):
- Fli1 (Fli1 proto-oncogene, ETS transcription factor): inferred by curator [TRRUST]; PMID 19829305, 29087512
- Flii (flightless I actin binding protein): chromatin immunoprecipitation assay, inferred by curator [GTRD, TRRUST]; PMID 19829305, 29087512, 27924024
- Mmp3 (matrix metallopeptidase 3): inferred by curator [TRRUST]; PMID 10913166, 29087512
